Organism: Xenopus tropicalis
Source: Gene Ontology annotations
Aspect: molecular function
Evidence codes: IEA electronic annotation

Genes annotated directly (1):
- dot1l: enables, IEA

GO term: histone H3K79 trimethyltransferase activity
Catalysis of the reaction: L-lysyl79-[histone H3] + 3 S-adenosyl-L-methionine = 3 H+ + N6,N6,N6-trimethyl-L-lysyl79-[histone H3] + 3 S-adenosyl-L-homocysteine. This reaction is the successive addition of up to three methyl group to the lysine residue at position 79 of the histone H3 protein, producing H3K79me3.
Identifier: GO:0140956
Synonyms: histone H3K79 trimethylase activity; histone lysine N-trimethyltransferase activity (H3-K79 specific); histone trimethylase activity (H3-K79 specific); histone trimethyltransferase activity (H3-K79 specific); histone-H3K79 trimethyltransferase activity
Parent terms: is a histone H3K79 methyltransferase activity
